Organism: Homo sapiens
Source: Harmonizome dataset Reactome Pathways
Set type: pathway
Association: protein-pathway associations from curated pathways
Measurement: association by literature curation

Genes (95):
- UQCRFS1 (ubiquinol-cytochrome c reductase, Rieske iron-sulfur polypeptide 1)
- COX7A2L (cytochrome c oxidase subunit 7A2 like)
- COX5A (cytochrome c oxidase subunit 5A)
- COX19 (cytochrome c oxidase assembly factor COX19)
- NDUFS2 (NADH:ubiquinone oxidoreductase core subunit S2)
- ATP5F1E (ATP synthase F1 subunit epsilon)
- LRPPRC (leucine rich pentatricopeptide repeat containing)
- SURF1 (SURF1 cytochrome c oxidase assembly factor)
- ATP5PB (ATP synthase peripheral stalk-membrane subunit b)
- ATP5F1D (ATP synthase F1 subunit delta)
- ATP5MG (ATP synthase membrane subunit g)
- ATP5F1B (ATP synthase F1 subunit beta)
- NDUFB2 (NADH:ubiquinone oxidoreductase subunit B2)
- ATP5MC1 (ATP synthase membrane subunit c locus 1)
- SDHB (succinate dehydrogenase complex iron sulfur subunit B)
- ATP5MC2 (ATP synthase membrane subunit c locus 2)
- COXFA4 (cytochrome c oxidase associated subunit FA4)
- UQCRH (ubiquinol-cytochrome c reductase hinge protein)
- ETFDH (electron transfer flavoprotein dehydrogenase)
- NDUFS1 (NADH:ubiquinone oxidoreductase core subunit S1)
- NDUFB11 (NADH:ubiquinone oxidoreductase subunit B11)
- NDUFA12 (NADH:ubiquinone oxidoreductase subunit A12)
- UCP3 (uncoupling protein 3)
- NDUFA8 (NADH:ubiquinone oxidoreductase subunit A8)
- ATP5PO (ATP synthase peripheral stalk subunit OSCP)
- NDUFA2 (NADH:ubiquinone oxidoreductase subunit A2)
- CYC1 (cytochrome c1)
- NDUFB1 (NADH:ubiquinone oxidoreductase subunit B1)
- NDUFB5 (NADH:ubiquinone oxidoreductase subunit B5)
- NDUFB10 (NADH:ubiquinone oxidoreductase subunit B10)
- NDUFA13 (NADH:ubiquinone oxidoreductase subunit A13)
- UQCR11 (ubiquinol-cytochrome c reductase, complex III subunit XI)
- COX5B (cytochrome c oxidase subunit 5B)
- UQCRC1 (ubiquinol-cytochrome c reductase core protein 1)
- ETFB (electron transfer flavoprotein subunit beta)
- COX4I1 (cytochrome c oxidase subunit 4I1)
- NDUFB4 (NADH:ubiquinone oxidoreductase subunit B4)
- ATP5MC3 (ATP synthase membrane subunit c locus 3)
- COX20 (cytochrome c oxidase assembly factor COX20)
- NDUFA10 (NADH:ubiquinone oxidoreductase subunit A10)
- COX16 (cytochrome c oxidase assembly factor COX16)
- SCO2 (synthesis of cytochrome C oxidase 2)
- NDUFAB1 (NADH:ubiquinone oxidoreductase subunit AB1)
- NDUFS8 (NADH:ubiquinone oxidoreductase core subunit S8)
- UQCRC2 (ubiquinol-cytochrome c reductase core protein 2)
- ETFA (electron transfer flavoprotein subunit alpha)
- SDHC (succinate dehydrogenase complex subunit C)
- ATP5PF (ATP synthase peripheral stalk subunit F6)
- NDUFS3 (NADH:ubiquinone oxidoreductase core subunit S3)
- NDUFV3 (NADH:ubiquinone oxidoreductase subunit V3)
- NDUFA3 (NADH:ubiquinone oxidoreductase subunit A3)
- UCP2 (uncoupling protein 2)
- ATP5F1C (ATP synthase F1 subunit gamma)
- NDUFA7 (NADH:ubiquinone oxidoreductase subunit A7)
- NDUFB9 (NADH:ubiquinone oxidoreductase subunit B9)
- NDUFS7 (NADH:ubiquinone oxidoreductase core subunit S7)
- COX6C (cytochrome c oxidase subunit 6C)
- SDHA (succinate dehydrogenase complex flavoprotein subunit A)
- NDUFS4 (NADH:ubiquinone oxidoreductase subunit S4)
- UQCRB (ubiquinol-cytochrome c reductase binding protein)
- CYCS (cytochrome c, somatic)
- COX6B1 (cytochrome c oxidase subunit 6B1)
- UQCR10 (ubiquinol-cytochrome c reductase, complex III subunit X)
- COX7B (cytochrome c oxidase subunit 7B)
- NDUFB3 (NADH:ubiquinone oxidoreductase subunit B3)
- COX6A1 (cytochrome c oxidase subunit 6A1)
- SDHD (succinate dehydrogenase complex subunit D)
- COX14 (cytochrome c oxidase assembly factor COX14)
- NDUFS5 (NADH:ubiquinone oxidoreductase subunit S5)
- COX7C (cytochrome c oxidase subunit 7C)
- NDUFB7 (NADH:ubiquinone oxidoreductase subunit B7)
- NDUFA11 (NADH:ubiquinone oxidoreductase subunit A11)
- NDUFA5 (NADH:ubiquinone oxidoreductase subunit A5)
- DMAC2L (distal membrane arm assembly component 2 like)
- NDUFV1 (NADH:ubiquinone oxidoreductase core subunit V1)
- NDUFA9 (NADH:ubiquinone oxidoreductase subunit A9)
- ATP5ME (ATP synthase membrane subunit e)
- ATP5MF (ATP synthase membrane subunit f)
- NDUFB8 (NADH:ubiquinone oxidoreductase subunit B8)
- SCO1 (synthesis of cytochrome C oxidase 1)
- NDUFS6 (NADH:ubiquinone oxidoreductase subunit S6)
- NDUFB6 (NADH:ubiquinone oxidoreductase subunit B6)
- NDUFA6 (NADH:ubiquinone oxidoreductase subunit A6)
- ATP5PD (ATP synthase peripheral stalk subunit d)
- COX11 (cytochrome c oxidase copper chaperone COX11)
- ATP5F1A (ATP synthase F1 subunit alpha)
- UCP1 (uncoupling protein 1)
- UQCRQ (ubiquinol-cytochrome c reductase complex III subunit VII)
- NDUFA1 (NADH:ubiquinone oxidoreductase subunit A1)
- TACO1 (translational activator of cytochrome c oxidase I)
- NDUFC2 (NADH:ubiquinone oxidoreductase subunit C2)
- COX8A (cytochrome c oxidase subunit 8A)
- NDUFV2 (NADH:ubiquinone oxidoreductase core subunit V2)
- COX18 (cytochrome c oxidase assembly factor COX18)
- NDUFC1 (NADH:ubiquinone oxidoreductase subunit C1)

Set: Respiratory electron transport, ATP synthesis by chemiosmotic coupling, and heat production by uncoupling proteins.
Link: http://www.reactome.org/PathwayBrowser/#/R-HSA-163200
